Gene set: PE(22:0/22:0)
Species: Homo sapiens
Database: Harmonizome dataset HMDB Metabolites of Enzymes
Link: http://www.hmdb.ca/metabolites/HMDB09501
Set type: metabolite
Association: protein-metabolite associations by manual literature curation
Measurement: association by literature curation

Genes (42):
ABHD4, ATP10A, ATP10B, ATP10D, ATP11A, ATP11B, ATP11C, ATP8A1, ATP8A2, ATP8B1, ATP8B2, ATP8B3, ATP8B4, ATP9A, CEPT1, NAPEPLD, PEBP1, PEBP4, PEMT, PISD, PLA2G10, PLA2G12B, PLA2G1B, PLA2G2D, PLA2G2E,
PLA2G2F, PLA2G3, PLA2G4A, PLA2G4B, PLA2G5, PLA2G6, PLD1, PLD2, PLD3, PLD4, PLSCR1, PLSCR2, PLSCR3, PLSCR4, PLSCR5, PLTP, SELENOI
